Organism: Homo sapiens
Source: miEAA, miRTarBase mature

microRNAs (53):
hsa-let-7d-5p, hsa-miR-106a-5p, hsa-miR-106b-5p, hsa-miR-1234-3p, hsa-miR-150-5p, hsa-miR-17-5p, hsa-miR-181a-5p, hsa-miR-183-3p, hsa-miR-186-3p, hsa-miR-19a-3p, hsa-miR-19b-3p, hsa-miR-20a-5p, hsa-miR-20b-5p, hsa-miR-302a-3p, hsa-miR-302b-3p, hsa-miR-302c-3p, hsa-miR-302d-3p, hsa-miR-302e, hsa-miR-3609, hsa-miR-372-3p, hsa-miR-373-3p, hsa-miR-4258, hsa-miR-4438, hsa-miR-4731-5p, hsa-miR-4796-3p,
hsa-miR-5008-3p, hsa-miR-512-3p, hsa-miR-519d-3p, hsa-miR-520a-3p, hsa-miR-520b-3p, hsa-miR-520c-3p, hsa-miR-520d-3p, hsa-miR-520e-3p, hsa-miR-520g-3p, hsa-miR-520h, hsa-miR-526b-3p, hsa-miR-548ah-5p, hsa-miR-548az-5p, hsa-miR-548n, hsa-miR-548t-5p, hsa-miR-5589-5p, hsa-miR-586, hsa-miR-619-5p, hsa-miR-6506-5p, hsa-miR-6737-3p, hsa-miR-6749-3p, hsa-miR-6778-3p, hsa-miR-6889-3p, hsa-miR-7107-5p, hsa-miR-7108-3p,
hsa-miR-7151-3p, hsa-miR-7157-3p, hsa-miR-93-5p

microRNA set: GPR137B
